Organism: Homo sapiens
Source: Enrichr library ARCHS4 TFs Coexp
Set type: genes whose expression correlates most with the named gene across public RNA-seq samples
Resource: http://amp.pharm.mssm.edu/archs4

Genes (299):
ABCA7, ABHD17A, ABTB1, AC093162.5, ACAP1, ADAM8, ADCY7, ADGRE5, AKAP13, AKAP17A, AKNA, ANAPC2, ANKRD13D, ANO9, AP5B1, AP5Z1, APBB1IP, ARAP1, ARHGAP27, ARHGAP30, ARHGAP4, ARHGAP45, ARHGAP9, ARHGEF1, ARHGEF18,
ARID5A, ARRB2, ARRDC2, ARSA, ATG16L2, ATG2A, ATP2A3, BCL3, BTG1, BTG2, BTN3A1, BTN3A3, CARD11, CARMIL2, CBX4, CCDC88B, CCDC88C, CD28, CD37, CD3E, CD4, CD5, CD6, CD7, CDC42SE1,
CEBPB, CEBPD, CH507-42P11.8, CLASRP, CORO1A, CORO7, COTL1, CRTC2, CSK, CSNK1G2, CSRNP1, CTB-133G6.1, CTD-2207O23.3, CTDSP1, CXCR4, CXCR5, CYBA, CYTH1, CYTH4, CYTIP, DCAF15, DEF6, DENND1C, DENND4B, DGKZ,
DNAH1, DNM2, DOCK2, DOCK8, DPP7, DUSP1, DUSP2, EFHD2, EHBP1L1, EHD1, ELL, EML3, ENGASE, ETS1, EVL, FAM53B, FBRS, FCHSD1, FGD3, FMNL1, FOS, FOSB, FOSL2, FYB1, GADD45B,
GAK, GMIP, GPRIN3, GPSM3, GRK2, GRK6, GSDMD, GSTK1, HCG4P11, HCLS1, HDAC10, HDAC7, HECA, HELZ2, HIVEP2, HLA-A, HLA-B, HLA-E, ICAM3, ICOS, IER2, IKZF1, IL10RA, IL16, IL4R,
IL7R, INPP5D, ITGAL, ITGB2, ITK, ITPKB, ITPRIP, JADE2, JAK3, JUN, KCNA3, KCNAB2, KCNQ1, KDM2A, KDM6B, KLF13, KLF2, KLF4, KLF6, LAPTM5, LAT, LCP2, LENG8, LILRB2, LIMD2,
LRCH4, LSP1, MAN2B1, MAN2C1, MAP3K11, MAP3K3, MCL1, MED15, MEF2D, MGAT1, MICAL1, MLLT6, MYO1F, MYO1G, MYO9B, NBEAL2, NCF1C, NFATC1, NFKB2, NFKBIZ, NLRC3, NLRC5, NLRP1, NOD2, NOP53,
NR1H2, NR4A2, OGFR, P2RY10, P2RY8, PACS1, PARP10, PARVG, PBXIP1, PDCD1, PER1, PGGHG, PHF1, PIK3CD, PIK3IP1, PIK3R5, PIM3, PITPNM1, PLCB2, PLK3, PNRC1, PPAN-P2RY11, PPM1M, PPP1R12C, PPP6R1,
PRKCH, PRKD2, PSD4, PSTPIP1, PTK2B, PTPN6, RAB43, RALGDS, RAPGEF1, RARA, RASA3, RASAL3, RASGRP2, RASSF5, RCSD1, RELA, RELB, RELT, REXO1, RGCC, RGS19, RIN3, RNASET2, RNF166, RNF44,
RNPEPL1, RP11-1094M14.8, RP11-488L18.4, RUNX3, SAP25, SBNO2, SEMA4D, SEPTIN1, SEPTIN9, SETD1B, SF1, SGSH, SH3BP1, SH3TC1, SHKBP1, SIGIRR, SIPA1, SLC8B1, SMAP2, SOCS1, SOCS3, SPI1, SPOCK2, SRRM2, STAT6,
STK10, STK17B, STX11, STXBP2, SUN2, SYTL1, TAGAP, TAMALIN, TAP2, TBC1D10C, TCF7, TCIRG1, TEPSIN, TGFB1, THEMIS2, TICAM1, TMC6, TMC8, TMEM259, TMEM63A, TNFAIP3, TNFRSF14, TNFRSF1B, TRABD, TRADD,
TRAPPC10, TRAPPC14, TRBV3-1, TSC22D3, TUBGCP6, TYK2, TYMP, UBA7, UBALD2, UNC13D, USF2, USP36, VSIR, WAS, WIPF1, ZAP70, ZBTB7B, ZC3H12A, ZFP36, ZNF276, ZNF316, ZNF831, ZNF865, ZZEF1

Gene list: JUNB human tf ARCHS4 coexpression
